PMC9327205-11658 2022 358 MOESM7 ESM.xlsx-K562-BP1-Symbol DLX4
Homo sapiens, Enrichr library Rummagene transcription factors

Study: PMC9327205
Set type: gene sets mined from supplementary tables of open-access papers
Resource: https://rummagene.com/

Genes (1623):
AADACL2, AADACL4, AANAT, AARD, ABCB8, ABCC10, ABCD3, ABHD13, ABHD16B, ABHD4, ABRACL, ABRAXAS2, ACAD10, ACCSL, ACE, ACKR5, ACO1, ACOT11, ACSF3, ACSM4, ACSM5, ACTL6A, ACTL7A, ACTN2, ACTN3,
ACTR3B, ACTRT2, ACVR1B, ACVR2A, ADAM18, ADAM28, ADAMTS14, ADARB1, ADCK2, ADCYAP1, ADGRB1, ADGRB3, ADGRE2, ADGRE5, ADPRM, ADSL, AEBP1, AGPS, AHR, AKR1B10, AKR1B15, AKR1C1, AKR1C2, AKR1C3, AKR1C4,
AKR1D1, ALDH1B1, ALDH2, ALDH3B1, ALDOA, ALPG, ALPI, ALPP, AMD1, AMOTL1, AMZ2, ANGPTL8, ANKRD12, ANKRD33, ANKRD33B, ANKRD37, ANKRD49, ANKRD6, ANKS4B, ANP32B, ANTKMT, ANTXRL, ANXA1, AP1M1, AP2A2,
AP3M2, AP5M1, APBA2, APCDD1, APLF, APOC1, AQP1, ARAF, AREG, ARFGEF3, ARHGAP23, ARHGAP28, ARHGAP33, ARHGAP36, ARHGAP45, ARHGEF12, ARID1A, ARID1B, ARID2, ARID3A, ARID5B, ARL4D, ARL8B, ARMC10, ARMC12,
ARMC3, ARMH1, ARNT2, ARRDC2, ASB1, ASB16, ASH2L, ASIC1, ASIC4, ASL, ASXL1, ATAD5, ATCAY, ATF3, ATF7IP2, ATIC, ATP1A2, ATP5F1D, ATP6AP2, ATP6V0A1, ATP6V1C1, ATP8A2, ATRN, ATXN10, ATXN7L3B,
AVPR2, B3GALT6, B3GNT5, B4GALNT3, B4GALNT4, BAG3, BAHCC1, BANP, BBS5, BCL3, BDP1, BEST1, BEX4, BFAR, BHLHA15, BHLHA9, BHLHE40, BHMT2, BICD1, BIRC2, BLOC1S3, BLZF1, BMERB1, BMP2K, BMP6,
BMS1, BOD1, BOD1L2, BRDT, BRI3, BRPF3, BRSK1, BUB1B, C1QTNF1, C5AR1, C8orf44-SGK3, CA13, CA3, CA4, CA6, CA7, CABP1, CACNA1D, CACNA1H, CACNG3, CADM3, CALM3, CAMSAP2, CAPN11, CAPN7,
CAPRIN1, CAPZA1, CAPZA2, CARD6, CASC3, CAST, CAT, CBFA2T2, CBY1, CCDC120, CCDC150, CCDC174, CCDC196, CCDC88B, CCDC9, CCDC91, CCL18, CCL2, CCL25, CCL3, CCL3L1, CCL3L3, CCN1, CCN4, CCN6,
CCSER2, CCT5, CCT6A, CD109, CD2AP, CD3E, CD46, CD55, CD82, CD83, CDC14A, CDC42EP1, CDC7, CDCA7, CDHR3, CDIN1, CDK10, CDK13, CDK15, CDKL5, CDKN2C, CDT1, CDYL, CEACAM16, CEACAM18,
CEBPG, CECR2, CEL, CELA3A, CELA3B, CELF5, CELSR2, CENPA, CENPF, CENPP, CENPQ, CENPW, CEP250, CEP295, CEP44, CEP57, CES2, CETN1, CFAP100, CFAP161, CFAP263, CFAP36, CFH, CFTR, CHCHD7,
CHCT1, CHD7, CHMP4C, CHMP6, CHRAC1, CHRM2, CHST2, CHST3, CHURC1, CIRBP, CISD1, CKLF, CLCN3, CLCN6, CLCNKA, CLCNKB, CLDN10, CLDN25, CLK3, CLN8, CLP1, CLVS1, CMIP, CMPK1, CMTR1,
CNEP1R1, CNIH3, CNNM3, CNOT10, CNOT2, CNOT6, CNOT8, CNST, CNTN5, CNTN6, CNTNAP1, CNTNAP4, CNTRL, COASY, COCH, COG2, COL15A1, COL18A1, COL19A1, COLGALT1, COMMD1, COMT, COPG1, COPZ1, COQ4,
COX7C, CPA2, CPD, CPEB2, CPEB4, CPQ, CPSF2, CPXCR1, CR1, CR1L, CRB2, CREB3L1, CRHBP, CRISPLD2, CROCC, CRY2, CRYBA1, CRYBA4, CSDC2, CSE1L, CSNK1G3, CSPP1, CSTF1, CTDSP1, CTDSPL,
CTIF, CTNNA1, CTNNA2, CTNNB1, CTPS1, CTRC, CTU2, CYB5B, CYP1A2, D2HGDH, DAAM2, DAO, DAPL1, DARS2, DAZAP1, DCAF6, DCAF8L1, DCAF8L2, DCP2, DCUN1D4, DDIAS, DDIT4, DDX10, DDX27, DDX42,
DEFB109B, DEFB135, DENND3, DENR, DES, DESI2, DFFB, DGAT2, DGCR6, DGCR6L, DGKZ, DHRS9, DHTKD1, DHX40, DIO1, DIPK1B, DLD, DMAC2L, DMRTB1, DMTF1, DNAAF1, DNAH8, DNAJA4, DNAJB11, DNAJB5,
DNAJB9, DNM1, DNM1L, DNMT3B, DNTTIP1, DOLPP1, DPEP1, DPY19L4, DPYSL2, DRC7, DTL, DUS2, DUSP19, DUSP21, DYNC1I2, DYNC2I1, DYNC2LI1, DYNLL2, ECHDC3, EDARADD, EED, EEF2K, EEIG2, EFCAB3, EFCAB5,
EFHC1, EFR3A, EGFLAM, EHBP1, EHBP1L1, EHD2, EHD3, EHF, EI24, EIF1, EIF2B2, EIF4A2, EIF5A, EIF5AL1, ELAPOR1, ELMOD3, ELN, ELP3, EMC2, EMID1, EMILIN2, EML6, EN2, ENDOV, ENPP4,
ENTPD1, EPAS1, EPB41, EPB41L5, EPC2, EPCAM, EPHB6, EPN1, EPO, ERCC6L2, ERGIC1, ERI1, ERICH5, ERMAP, ESRP1, ESRRB, ETFRF1, ETNK1, EVL, EXD2, EXOC4, EXOC6, EXOSC9, F2RL1, FABP5,
FABP5P3, FABP6, FAF2, FAM120A, FAM170A, FAM20B, FAM216A, FAM43A, FAM47A, FAM47B, FAM47C, FAM47DP, FAM50B, FAM76A, FAN1, FANCE, FAR2, FBLN2, FBRSL1, FBXO28, FBXO44, FBXO45, FBXW12, FCGR2A, FCGR2B,
FCGR2C, FCGRT, FCHO1, FCSK, FGB, FGD2, FGF22, FGFR1OP2, FGFR4, FLRT1, FMNL2, FNDC3B, FOS, FOSB, FOSL2, FOXK2, FOXN2, FOXO6, FOXP2, FSCN1, FTO, FUBP3, FUT2, FUT2BP, FXYD3,
FYTTD1, FZD6, FZD7, FZR1, GABARAPL2, GABRQ, GAL, GALM, GALNT10, GALNT11, GALNT12, GALNT5, GAPVD1, GARNL3, GAS2L1, GATA1, GATA4, GATA6, GATAD2A, GDF15, GGNBP2, GGPS1, GID8, GINS3, GLP1R,
GLYATL3, GM2A, GMCL1, GMCL2, GMPR, GMPS, GNA11, GNB2, GOSR2, GP1BB, GPBP1, GPC6, GPD2, GPIHBP1, GPR107, GPR137B, GPR142, GPR27, GPR35, GPR37L1, GPR39, GPSM1, GPT2, GPX4, GRAMD1B,
GRAP, GRAP2, GRAPL, GREB1L, GRHL3, GRHPR, GRINA, GRK1, GRM7, GSDMD, GSE1, GTF2I, GTF2IRD1, GUCA1A, GUCA1ANB-GUCA1A, GULP1, GXYLT2, GYPC, GZMK, H2AC20, H2BC26, H2BC5, H3C13, H3C14, H3C15,
H6PD, HACD3, HAPSTR1, HAT1, HAUS1, HBP1, HBZ, HCN2, HDAC11, HDAC6, HELLS, HELT, HEPHL1, HES1, HES3, HEXB, HHAT, HHIP, HILPDA, HK1, HMBS, HMCN2, HMOX1, HMX3, HNRNPA1,
HNRNPA1L2, HNRNPA1L3, HNRNPA3, HNRNPAB, HNRNPM, HOXD13, HPCAL1, HS3ST3B1, HSD17B6, HSDL2, HSF1, HSP90AB1, HSP90AB3P, HTRA3, IARS2, IBA57, ICAM4, ID2, IFNGR2, IFT81, IGFN1, IGSF23, IKBKB, IKBKE, IL10RA,
IL11RA, IL13, IL19, IL1R1, IL3, IL31RA, IL6R, ILK, IMPA2, INCENP, ING3, INHBB, INHBC, INSM1, INTS3, IQGAP2, IRAK4, IRF5, IRX5, ITCH, ITGA2, ITGB3, ITIH2, ITPKC, ITPR1,
ITPRID2, ITPRIPL2, IYD, IZUMO1R, IZUMO4, JADE1, JARID2, JKAMP, KANK1, KAT7, KATNAL2, KAZN, KCNAB2, KCNB2, KCND2, KCNJ3, KCNJ9, KCNN2, KCNQ5, KCNU1, KCTD20, KDM1A, KDM1B, KDM3A, KHDC3L,
KHDRBS1, KIAA0232, KIAA0513, KIAA1549L, KIAA1614, KIAA1671, KIF22, KIF26B, KIF2A, KIRREL1, KISS1R, KIT, KIZ, KLC3, KLF17, KLF2, KLF3, KLHDC10, KLHDC9, KLHL17, KMT2A, KMT2E, KNG1, KNTC1, KPNA2,
KRT18, KSR1, KXD1, KYNU, L3MBTL3, LAMC3, LARS2, LBH, LCOR, LDAF1, LDLRAD2, LEKR1, LEPROTL1, LGALS7, LGALS7B, LGALS9, LGALS9B, LGALS9C, LGALSL, LHFPL3, LHFPL5, LHX1, LIMD1, LIMK1, LIN28A,
LIN28B, LIX1L, LMCD1, LMNA, LNPEP, LRGUK, LRP1, LRP5, LRRC37A, LRRC37A2, LRRC37A3, LRRC37B, LRRC3B, LRRC43, LRRC45, LRRC55, LRRC61, LRRC72, LRRN3, LSR, LTBP1, LTBR, LTV1, LUC7L2, LUC7L3,
LYN, LYPD6, LYPLAL1, LYRM1, LYRM7, LYZL1, LYZL2, MACF1, MACO1, MAD2L1BP, MADCAM1, MAEL, MAFF, MAFK, MAGI3, MAN2B2, MAP1LC3B, MAP1LC3B2, MAP2K4, MAP3K1, MAP3K20, MAP3K4, MAPDA, MAPK13, MAPK4,
MAPKAPK2, MAPKBP1, MAPRE3, MARCHF6, MARCKS, MARK1, MARK3, MAS1, MAST3, MBLAC1, MCF2L, MCM2, MCMDC2, MCU, MDH2, MDM4, MED21, MED30, MEI4, MERTK, METAP1, METRN, METRNL, METTL14, METTL25B,
METTL9, MFF, MGAT3, MGAT5, MIB1, MICAL2, MICOS10, MID1IP1, MIDN, MIER1, MIIP, MINDY4, MISFA, MIXL1, MKLN1, MLH1, MLYCD, MME, MMP9, MOGAT2, MOSPD3, MOV10, MPND, MRAP2, MRAS,
MRGBP, MRPL15, MRPL35, MRPL40, MRPL45, MRPS22, MRRF, MRTFB, MS4A4A, MS4A4E, MSANTD3, MSH6, MTDH, MTF2, MTFR1, MTHFD1L, MTMR14, MTRR, MYADM, MYB, MYL12A, MYL12B, MYL4, MYLIP, MYO3B,
MYO7B, MYO9B, MYOZ3, MYRF, NAA15, NAA20, NAB1, NACC1, NAGK, NAPG, NAT1, NAT2, NAV1, NAXE, NCAM2, NCBP1, NCBP2AS2, NCDN, NCK1, NCLN, NCOA3, NCOA7, NDC80, NDE1, NDST1,
NDUFA1, NDUFA3, NDUFAF2, NDUFAF6, NDUFAF8, NDUFB10, NDUFB9, NDUFV2, NECAB1, NEDD4L, NEK6, NEU3, NEURL1, NFATC1, NFATC3, NFE2L3, NFIA, NFIC, NFKBIB, NHSL3, NKAIN3, NKD2, NME1-NME2, NME2, NME2P1,
NNAT, NNMT, NNT, NOCT, NOL3, NOP53, NOP9, NOPCHAP1, NOS3, NOSTRIN, NPEPPS, NPY, NPY4R, NPY4R2, NR1H2, NR2E1, NR2F2, NRF1, NRG3, NRK, NRROS, NRSN1, NRTN, NRXN3, NSMCE2,
NTAQ1, NTMT1, NUBP1, NUCB1, NUCB2, NUDT1, NUDT19, NUDT4, NUP205, NUTF2, NXPH3, NYAP1, OCIAD1, ODF1, OGFOD1, OGFOD2, OLFML2A, ONECUT3, OOSP1, OOSP2, OPRM1, OR10H3, OR10H4, OR14C36, OR2B6,
OR2C1, OR2F2, OR2T1, OR2Z1, OR4F17, OR4F4, OR4F5, OR51B6, OR56B4, OR5AC1, OR5AS1, OR6C76, OR7C1, OR7C2, OR8H1, OR8H2, OR8H3, OR9G1, ORC6, OSBPL6, OSBPL9, OSMR, OSR2, OSTN, OTOA,
OTUB1, OTUD3, OTUD6B, OTULINL, OTX1, OVOL1, OXR1, P2RX3, P2RY1, PACRG, PADI4, PADI6, PAK2, PALM, PALMD, PAOX, PAQR8, PARD6B, PARP8, PCBP3, PCDHB2, PCDHGA1, PCK1, PCMT1, PCMTD2,
PDCD6IP, PDE12, PDE1B, PDE3B, PDE4A, PDZRN4, PELI2, PEX3, PFDN4, PFKFB2, PGA3, PGA4, PGA5, PHACTR1, PHACTR4, PHF20L1, PHF24, PHLDB1, PHOSPHO2, PIAS4, PIERCE2, PIGB, PIGV, PIGX, PIK3CG,
PIM1, PIPOX, PKDCC, PKN1, PLAAT1, PLAU, PLEK, PLEKHF2, PLEKHH2, PLEKHO1, PLEKHO2, PLK5, PLPP4, PLS1, PLXNA1, PLXNC1, PNO1, POFUT1, POLR2K, POM121L12, POMP, POU2AF2, POU5F1, POU5F1B, PPAN,
PPAN-P2RY11, PPDPF, PPHLN1, PPIA, PPIF, PPIG, PPM1E, PPME1, PPP1CB, PPP1R16A, PPP1R16B, PPP2R2A, PPP2R5A, PPP2R5B, PRAP1, PRDM1, PRDM7, PRDM8, PRDM9, PRDX6, PRELP, PREX2, PRG4, PRKAB1, PROC,
PROCR, PRR11, PRR5L, PRRC1, PRRC2B, PRRC2C, PRSS16, PRSS35, PRSS41, PRTN3, PSCA, PSEN2, PSMA8, PSMD14, PSMD9, PSMG2, PSMG4, PTBP1, PTCD3, PTCRA, PTDSS1, PTGER4, PTGFRN, PTMA, PTPDC1,
PTPN1, PTPRF, PTPRG, PTPRJ, PTPRU, PTPRZ1, PTTG1, PTTG2, PTTG3P, PTX3, QPCT, QRSL1, QSOX1, R3HCC1, RAB10, RAB11FIP3, RAB12, RAB19, RAB2A, RAB31, RAB32, RAB37, RAB3IP, RAB42, RAB4A,
RAB8A, RAC1, RAD51AP1, RAD51C, RAD9A, RAD9B, RAI14, RALB, RALBP1, RALGAPB, RAMP2, RAN, RAP1B, RAP1BL, RAP1GAP2, RAP2B, RAPGEF4, RASD2, RASSF10, RASSF4, RASSF8, RBBP8, RBM45, RBM5, RBPMS,
RCL1, RCSD1, RDH12, REEP6, RELL2, REP15, RESF1, RFC5, RFPL1, RFPL2, RFPL3, RFPL4A, RFPL4AL1, RGS12, RGS20, RGS9BP, RHBDD1, RHBDL3, RHOBTB2, RHOU, RHPN1, RIBC1, RIBC2, RIF1, RIMS2,
RINT1, RIOK1, RIPK2, RIPOR1, RLN3, RMI2, RND2, RNF125, RNF135, RNF144A, RNF169, RNF180, RNF181, RNF182, RNF212B, RNF217, RNF26, RNF32, RNF34, RNF8, RNFT2, ROM1, ROPN1L, RPA1, RPL23A,
RPL27A, RPL5, RPL7A, RPN2, RPS15, RPS27A, RPTOR, RREB1, RRM2, RRP15, RSAD2, RSPH9, RTF2, RTN3, RUMY1, RUMY2, RUMY3, RUMY4, RUNDC3A, RUNDC3B, RUNX2, RXFP4, RXRA, RYR2, RYR3,
S100A9, S1PR3, S1PR4, SACK1D, SACK1F, SAE1, SAFB, SAMD5, SAP30L, SASH1, SBK1, SCAF8, SCAMP5, SCCPDH, SCG3, SCGB1A1, SCX, SDCCAG8, SEC14L1, SEC14L5, SELENON, SELENOV, SEMA4B, SENP5, SEPTIN5,
SEPTIN9, SERPINB5, SERPING1, SERPINH1, SET, SETD1B, SETMAR, SETSIP, SGK3, SGPL1, SGSM1, SH2B2, SH2B3, SH3BGRL, SH3RF2, SHBG, SHLD1, SIM2, SIMC1, SIRT4, SIRT5, SKP2, SLAMF7, SLC11A1, SLC12A9,
SLC14A1, SLC16A7, SLC1A3, SLC1A4, SLC22A1, SLC22A5, SLC25A15, SLC25A25, SLC25A33, SLC25A48, SLC26A11, SLC26A2, SLC30A5, SLC30A8, SLC32A1, SLC35A3, SLC35F3, SLC35G3, SLC35G4, SLC35G5, SLC35G6, SLC37A1, SLC3A2, SLC44A1, SLC44A2,
SLC48A1, SLC4A8, SLC51A, SLC5A9, SLC67A1, SLC6A19, SLC9A6, SLC9A8, SLC9D1, SLCO2B1, SLF1, SLMAP, SMAD3, SMAD6, SMOC2, SMPD2, SMTNL1, SND1, SNN, SNRNP35, SNTG1, SNX15, SNX30, SNX9, SOFU1,
SOX4, SP1, SP5, SPA17, SPACA1, SPACA4, SPACA5, SPACA5B, SPATA17, SPATA3, SPATS1, SPEN, SPHK1, SPHK2, SPINDOC, SPINK4, SPINT2, SPOPL, SPR, SPTBN4, SPZ1, SREBF2, SRF, SRP9, SRPK3,
SRPRB, SRRM2, SRSF3, SSBP4, SSMEM1, SSTR4, ST3GAL6, ST6GAL1, ST7, STAM, STEAP3, STK11, STMN2, STON1, STON1-GTF2A1L, STRA8, STRADB, STT3B, STUM, STX11, STX4, STXBP5, SUB1, SYCP1, SYCP2L,
SYNGR4, SYNJ2, SYNPO, SYT12, SYT8, SZRD1, TAF8, TAMALIN, TANC2, TANGO6, TANK, TAS1R1, TATDN3, TBC1D12, TBC1D13, TBC1D14, TBC1D22B, TBL1X, TBL1Y, TBP, TBXAS1, TCEA2, TCF12, TCF7, TCF7L1,
TCP11L2, TDRD5, TECTA, TEKT4, TEN1, TENM2, TENT4B, TERF1, TERF2IP, TET3, TFAP2D, TGFB2, THEM6, THOC6, THRSP, TIAM2, TIGAR, TIPE1, TJP2, TJP3, TLE6, TLNRD1, TLX1, TMC1, TMC7,
TMC8, TMCC2, TMCO6, TMEM106C, TMEM120B, TMEM126B, TMEM135, TMEM138, TMEM151A, TMEM178A, TMEM181, TMEM182, TMEM191B, TMEM191C, TMEM198, TMEM212, TMEM213, TMEM214, TMEM219, TMEM247, TMEM255B, TMEM50A, TMEM70, TMEM80, TMEM94,
TMEM97, TMEM98, TMPO, TMPRSS12, TMPRSS4, TMPRSS9, TMTC3, TNFAIP3, TNFRSF14, TNFRSF17, TNFSF9, TNPO1, TOM1L1, TOR3A, TP63, TPBGL, TPD52L1, TPM4, TRAPPC10, TRHDE, TRHR, TRIB1, TRIM24, TRIM38, TRIM41,
TRIM67, TRIM71, TRIO, TRIP10, TRMT10B, TRNAU1AP, TSEN2, TSHZ2, TSKU, TSN, TSPAN18, TSPO2, TTC24, TTC27, TTC4, TUBA1C, TUSC3, TWSG1, TXLNA, TXNDC2, TYW2, UAP1L1, UBALD2, UBAP2L, UBB,
UBE2A, UBE2L3, UBE2L5, UBE2QL1, UBFD1, UBN2, UBR2, UBR7, UFL1, UFM1, UGGT1, UHMK1, UHRF1, UNC50, UPF1, UPF3A, UPP2, UQCC3, URI1, UROD, USP14, USP15, USP21, USP35, USPL1,
UST, UTP23, UTRN, VASH2, VAV1, VEGFA, VEZT, VIM, VMAC, VMP1, VN1R17P, VN1R5, VPREB1, VPS13B, VPS37D, VRK1, VRK2, VSTM2B, VTA1, VWA5B1, WASHC2A, WASHC2C, WDR18, WDR3, WDR37,
WDR48, WDR7, WNK1, WNK2, WNT5B, WRNIP1, WSB1, WSCD2, WTAP, WWP1, WWP2, XCL1, XCL2, XIRP2, XKR4, XKR7, XPNPEP3, XPO7, XRCC6, YJU2, YWHAH, ZBED4, ZC3H12B, ZC3H15, ZC3H18,
ZCCHC17, ZCCHC9, ZDHHC14, ZDHHC17, ZDHHC4, ZFAND3, ZFHX4, ZFP41, ZFP91, ZFPM2, ZFYVE9, ZHX2, ZIC3, ZKSCAN3, ZKSCAN4, ZKSCAN7, ZMIZ1, ZMYM1, ZNF124, ZNF136, ZNF143, ZNF276, ZNF277, ZNF324, ZNF324B,
ZNF341, ZNF354B, ZNF474, ZNF511, ZNF580, ZNF592, ZNF609, ZNF670, ZNF707, ZNF804A, ZNF830, ZNF831, ZNF852, ZNF880, ZNG1A, ZNG1B, ZNG1C, ZNG1E, ZNG1F, ZNRF2, ZNRF4, ZSWIM4, ZYX
